Organism: Homo sapiens
Source: Harmonizome dataset HMDB Metabolites of Enzymes
Set type: metabolite
Association: protein-metabolite associations by manual literature curation
Measurement: association by literature curation

Genes (34):
APOA1, APOA4, APOA5, APOB, APOC3, APOE, CD36, CEL, CES1, CETP, CPT1A, CPT1B, CPT2, DGAT1, DGAT2, LIPA, LIPC, LIPE, LIPF, LIPG, LPL, MGLL, MOGAT1, MOGAT2, MOGAT3,
MTTP, P4HB, PLB1, PNLIP, PNLIPRP1, PNLIPRP2, PNPLA3, PNPLA4, SLC27A1

Set: TG(16:0/18:4(6Z,9Z,12Z,15Z)/20:5(5Z,8Z,11Z,14Z,17Z))
Link: http://www.hmdb.ca/metabolites/HMDB44525
